ichthyosis, spastic quadriplegia, and impaired intellectual development
Homo sapiens, GenCC gene-disease validity submissions

Identifier: MONDO:0013760

Genes (1):
- ELOVL4 (ELOVL fatty acid elongase 4): strong (autosomal recessive, Labcorp Genetics (formerly Invitae)) PMID:17208947 PMID:17356513; supportive (autosomal recessive, Orphanet) PMID:22100072; definitive (autosomal recessive, G2P) PMID:22100072 PMID:24571530; strong (autosomal recessive, PanelApp Australia) PMID:22100072 PMID:24571530
